# positive regulation of cell size (GO:0045793)

Organism: Mus musculus
Source: miEAA, GO Annotations indirect mature

microRNAs (45):
mmu-miR-105 mmu-miR-124-3p mmu-miR-128-3p mmu-miR-132-3p mmu-miR-133a-3p mmu-miR-15a-5p mmu-miR-17-5p mmu-miR-181a-5p mmu-miR-186-5p mmu-miR-1942 mmu-miR-1b-5p mmu-miR-20a-5p mmu-miR-223-3p mmu-miR-24-3p mmu-miR-26a-5p mmu-miR-27a-3p mmu-miR-27b-3p mmu-miR-29b-3p mmu-miR-29c-3p mmu-miR-301b-3p mmu-miR-30e-5p mmu-miR-340-5p mmu-miR-342-3p mmu-miR-344d-3p mmu-miR-344e-3p
mmu-miR-34b-5p mmu-miR-362-5p mmu-miR-375-3p mmu-miR-377-3p mmu-miR-410-3p mmu-miR-425-5p mmu-miR-451a mmu-miR-466b-3p mmu-miR-466c-3p mmu-miR-466f-3p mmu-miR-466m-3p mmu-miR-466o-3p mmu-miR-466p-3p mmu-miR-491-5p mmu-miR-590-3p mmu-miR-694 mmu-miR-703 mmu-miR-758-3p mmu-miR-875-3p mmu-miR-9-5p
